GO term: heart contraction
Species: Homo sapiens
Database: Gene Ontology annotations
Description: The multicellular organismal process in which the heart decreases in volume in a characteristic way to propel blood through the body.
Identifier: GO:0060047
Synonyms: heart beating
Parent terms: is a heart process; part of blood circulation
Child terms with annotated genes: cardiac muscle contraction (71)
Aspect: biological process
Evidence codes: IBA biological aspect of ancestor; IDA direct assay; IEA electronic annotation; IMP mutant phenotype; ISS sequence or structural similarity

Genes annotated directly (9):
- MYL2 (myosin light chain 2): involved in, ISS
- GPX1 (glutathione peroxidase 1): involved in, IMP PMID:14573732
- SOD1 (superoxide dismutase 1): involved in, IDA PMID:9539776
- ACTC1 (actin alpha cardiac muscle 1): involved in, IMP PMID:17611253; IMP PMID:17947298; IMP PMID:9563954; IBA
- DNM1L (dynamin 1L): involved in, IEA
- TNNI3 (troponin I3, cardiac type): involved in, IMP PMID:12531876
- TRDN (triadin): involved in, IMP PMID:22422768; IBA
- ACE (angiotensin I converting enzyme): involved in, ISS
- GATA6 (GATA binding protein 6): involved in, IEA

Genes annotated directly: involved in, IBA (5):
MYL7, SGCZ, RANGRF, SGCG, SGCD

Further genes annotated to more specific terms (69):
GJC1, KCNQ1, SCN4B, MYH6, SCN1B, SCN8A, KCNJ8, MYLK2, SCN4A, KCNH2, SCN3B, SCN5A, PKP2, SCN1A, CASQ2, CACNA1C, TTN, MYH7, SCN11A, ATP1A1, TNNI1, GSN, RYR2, ATP1B1, TNNC1,
DLG1, KCNN2, SCN2B, CAMK2D, FGF12, SNTA1, SCN10A, CACNA1D, KCNE3, TNNT2, KCNE2, SLC9A1, CACNA1G, ATP1A2, TNNI2, SCN7A, KCNJ2, ANK2, GJA1, KCNE5, NEDD4L, MYBPC3, TCAP, MYL3, SCN2A,
GPD1L, SCN9A, PIK3CA, DMD, CACNA2D1, CAV3, MYL4, KCND3, SCN3A, CACNB2, KCNJ5, KCNE4, KCNJ3, GRK2, TPM1, KCNE1, SLC8A1, KCNA5, CSRP3
